Cell type: Pit cell, Pancreas
Species: Mus musculus
Database: CellMarker 2.0
Papers: Single-Cell Transcriptomics Reveals a Conserved Metaplasia Program in Pancreatic Injury. Gastroenterology 2021 (PMID 34695382)
Tissue: Pancreas
Condition: normal

Marker genes (2):
- Gkn1 (gastrokine 1): experiment (PMID 34695382)
- Muc5ac (mucin 5, subtypes A and C, tracheobronchial/gastric): experiment (PMID 34695382)
